Relations of Homo sapiens SHANK2 in curated interaction databases, through Pathway Commons

SHANK2 interacts with ACE2 (IntAct/BioGRID) [PMID 34835087, 888800000366]; ADGRB2 (HPRD) [PMID 10964907]; ADGRL1 (HPRD) [PMID 10964907]; ADGRL2 (HPRD) [PMID 10964907]; AKT1 (BioGRID) [PMID 34941261]; ARHGAP12 (IntAct/BioGRID) [PMID 32296183]; ARHGEF7 (BioGRID/HPRD) [PMID 12626503, 32661924]; BAIAP2 (IntAct/BioGRID/HPRD) [PMID 12504591, 32296183]; BAIAP2L1 (IntAct/DIP) [PMID 21098279]; CCDC6 (BioGRID) [PMID 28794017]; CDH1 (BioGRID) [PMID 25468996]; CRK (IntAct) [PMID 17474147]; CTTN (BioGRID/HPRD) [PMID 9742101]; DLG4 (BioGRID/HPRD) [PMID 10527873, 10844022]; DLGAP1 (BioGRID/HPRD) [PMID 10527873, 10844022]; DLGAP2 (BioGRID) [PMID 10527873]; DLGAP3 (BioGRID) [PMID 10527873]; DLGAP4 (BioGRID) [PMID 10527873]; DNM2 (BioGRID/HPRD) [PMID 11583995]; DYNLL1 (BioGRID) [PMID 10844022]; DYNLL2 (BioGRID) [PMID 10844022]; EGFR (BioGRID) [PMID 28065597]; ESR1 (IntAct/BioGRID) [PMID 31527615]; ESR2 (BioGRID) [PMID 29509190]; GRB10 (BioGRID) [PMID 28794017].
SHANK2 interacts with GRB2 (IntAct) [PMID 17474147]; HNRNPL (BioGRID) [PMID 28611215]; HOMER1 (IntAct/BioGRID) [PMID 32296183]; KCNJ6 (BioGRID) [PMID 10373412, 11087996]; MYC (IntAct) [PMID 21150319]; MYO5A (BioGRID) [PMID 10844022]; NCK1 (IntAct) [PMID 17474147]; NLK (IntAct/BioGRID) [PMID 23602568, 33961781]; PCM1 (BioGRID) [PMID 28794017]; PDE4D (IntAct) [PMID 17244609]; PIK3R1 (IntAct) [PMID 17474147]; PLCG1 (IntAct) [PMID 17474147]; PPP3CA (IntAct/BioGRID) [PMID 32296183]; RET (BioGRID) [PMID 28794017]; RIPOR3 (IntAct/BioGRID) [PMID 32296183]; SHARPIN (BioGRID) [PMID 23897824]; SLC9A3 (HPRD) [PMID 16293618]; SRC (IntAct) [PMID 17474147]; SSTR2 (HPRD) [PMID 10373412]; TOP3B (BioGRID) [PMID 35748872]; TRIM25 (BioGRID) [PMID 29117863]; XPO1 (BioGRID) [PMID 26673895].